Organism: Mus musculus
Source: miEAA, miRWalk GO mature

microRNAs (10):
mmu-miR-149-5p, mmu-miR-17-5p, mmu-miR-19b-3p, mmu-miR-223-3p, mmu-miR-301b-3p, mmu-miR-340-5p, mmu-miR-362-5p, mmu-miR-425-5p, mmu-miR-758-3p, mmu-miR-9-5p

microRNA set: GO0050860 negative regulation of t cell receptor signaling pathway
